# NAPG

Organism: Homo sapiens
Source: miEAA, NPInter mature

microRNAs (70):
hsa-miR-548x-3p, hsa-miR-195-3p, hsa-miR-361-3p, hsa-miR-211-5p, hsa-miR-503-5p, hsa-miR-514b-3p, hsa-miR-6838-5p, hsa-miR-7-1-3p, hsa-miR-944, hsa-miR-548v, hsa-miR-595, hsa-miR-625-3p, hsa-miR-449b-3p, hsa-miR-19b-1-5p, hsa-miR-4282, hsa-miR-1299, hsa-miR-126-3p, hsa-miR-204-5p, hsa-miR-340-3p, hsa-miR-21-3p, hsa-miR-335-3p, hsa-miR-342-3p, hsa-miR-7-2-3p, hsa-miR-16-1-3p, hsa-miR-511-5p,
hsa-miR-34c-3p, hsa-miR-30e-3p, hsa-miR-19a-3p, hsa-miR-34a-3p, hsa-miR-19b-2-5p, hsa-miR-15a-3p, hsa-miR-548u, hsa-miR-524-3p, hsa-miR-30c-1-3p, hsa-miR-192-3p, hsa-miR-4303, hsa-miR-4270, hsa-miR-497-3p, hsa-miR-1914-3p, hsa-miR-374b-3p, hsa-miR-181c-3p, hsa-miR-646, hsa-miR-9-3p, hsa-miR-507, hsa-miR-449a, hsa-miR-374a-3p, hsa-miR-520d-3p, hsa-miR-1275, hsa-miR-424-3p, hsa-miR-376a-5p,
hsa-miR-557, hsa-miR-590-3p, hsa-miR-30b-3p, hsa-miR-139-3p, hsa-miR-661, hsa-miR-15b-3p, hsa-miR-147a, hsa-miR-545-3p, hsa-miR-4325, hsa-miR-125b-2-3p, hsa-miR-513c-5p, hsa-miR-30a-3p, hsa-miR-4317, hsa-miR-146a-3p, hsa-miR-3065-3p, hsa-miR-499a-3p, hsa-miR-30d-3p, hsa-miR-148b-3p, hsa-miR-3173-3p, hsa-miR-27b-3p
